Curated Gene Ontology annotations of one organism
Evidence codes: EXP inferred from experiment; IDA direct assay; NAS non-traceable author statement

extracellular region (cellular component, GO:0005576)
- TH1 (Class II hydrophobin TH1): located in, EXP PMID:10336622

hyphal cell wall (cellular component, GO:0030446)
- TH1: located in, IDA PMID:10336622

tryptophan dimethylallyltransferase activity (molecular function, GO:0050364)
- dmaW (Tryptophan dimethylallyltransferase): enables, EXP PMID:7488077; enables, EXP PMID:1605639

capsule organization (biological process, GO:0045230)
- TH1: involved in, IDA PMID:10336622

hyphal growth (biological process, GO:0030448)
- TH1: involved in, NAS PMID:10336622

Organism: Claviceps fusiformis
